Organism: Schizosaccharomyces pombe
Source: PomBase single-locus phenotype annotations

Genes whose perturbation gives this phenotype (2):
- epe1 (Jmjc domain-containing protein Epe1): epe1delta (deletion, Chromatin immunoprecipitation experiment) PMID:25972440
- leo1 (RNA polymerase II-associated Paf1 complex protein Leo1): leo1delta (deletion, Chromatin immunoprecipitation experiment) PMID:25972440

Phenotype: decreased protein localization to chromatin at boundary element IRC1L
A cell phenotype observed in the vegetative growth phase of the life cycle in which the localization of a protein to chromatin at the IRC1L boundary element is decreased.
Identifier: FYPO:0005531
Synonyms: decreased protein localisation to chromatin at boundary element IRC1L; decreased protein localization to centromeric boundary element IRC1L; decreased protein localization to chromatin at boundary element IRC1L during vegetative growth; reduced protein localization to chromatin at boundary element IRC1L
Parent terms: is a abnormal protein localization to chromatin during vegetative growth
